response to phenylpropanoid
Rattus norvegicus, Gene Ontology annotations

Any process that results in a change in state or activity of a cell or organism (in terms of movement, secretion, enzyme production, gene expression, etc.) as the result of a phenylpropanoid stimulus. The process begins with detection of the stimulus and ends with a change in state or activity or the cell or organism. A phenylpropanoid is any of secondary metabolites with structures based on a phenylpropane skeleton. The class includes phenylpropanoid esters, flavonoids, anthocyanins, coumarins and many small phenolic molecules. Phenylpropanoids are also precursors of lignin.

Identifier: GO:0080184
Parent terms: is a response to chemical
Child terms with annotated genes: response to hydroxyisoflavone (21); response to catechin (1); cellular response to phenylpropanoid (2)
Aspect: biological process
Evidence codes: IEP expression pattern

Genes annotated directly (2):
- Bcl2 (BCL2, apoptosis regulator): involved in, IEP PMID:22700048
- Cat (catalase): involved in, IEP PMID:18547798

Further genes annotated to more specific terms (21):
Abcb1b, Ager, Bglap, Brca1, Ccnd2, Cdkn1b, Cyp11a1, Cyp1a1, Cyp2d2, Cyp3a23-3a1, Egfr, Esr2, F7, Fga, Gstm2, Il4, Mmp14, Oxt, Oxtr, Pdia3, Tg
